POU4F2 (POU class 4 homeobox 2)
Homo sapiens, ChEA3 tissue library, colon

Content: genes co-expressed with the factor in samples of this tissue

Co-expressed genes (300):
RP11-20I23.3, OST4, AC011513.3, NPHP3-ACAD11, ATAT1, NDUFA7, RP11-77K12.1, PLPBP, OXNAD1, TMSB4XP4, BBS1, NDUFC2-KCTD14, CAAP1, TMED5, ZNF606, C14orf119, COG1, C1orf210, ABCC11, ABHD14B, SYNJ2BP-COX16, DCAF6, RP11-80H5.5, AC104532.2, MCEE,
MRPL43, CCL15-CCL14, F8A3, PRR15L, PLPP6, RSBN1L, PPDPF, BOLA3, PIP4K2C, DNAJC15, PIK3R2, MRPL34, RP11-26J3.4, AUP1, BORCS8-MEF2B, PCTP, COMMD7, MARCHF3, REEP4, C9orf152, NUDT16L2P, GAL3ST2, DND1P1, RP5-874C20.8, B3GNT8,
ATP23, UBE2L5, ZNF706, ZNRF2, NDUFA3, RP11-244H3.4, STX5, RP11-255H23.2, COPE, GALT, DCAKD, CUX1, PDSS2, FSAF1, RP11-561C5.4, DR1, CXCL14, RP4-613B23.5, SLC29A3, CHMP6, TMEM69, ANKMY1, FARS2, NOL7, RP11-849H4.2,
LGALS3, IQSEC2, ATOH1, STAM2, CCDC159, LRRC24, EMC4, PIN4, PRSS3, TRIP4, ATP5PF, HOXA3, SQOR, RNF5, SH3BGRL3, SLC35A4, BRME1, CEACAM1, RNPC3, C19orf53, ETFRF1, GNG5, CCDC92B, GOLGA7, BRK1,
DAD1, RAB2A, POLR2I, PIN1, RETREG3, ZNF226, AC241585.1, LAMTOR1, KXD1, NDUFB4, RP11-371E8.4, ZFP64, PKN2, TMEM171, CYTH1, GARIN5A, CDK2AP2, PEX16, CAMTA1, RP11-404P21.8, AC004980.7, PHGR1, LXN, ZNF576, SMIM19,
CST3, TMEM230, C20orf96, BFAR, PFN1, COPS5, GSS, TMEM217, MIF4GD, ATF1, CEACAM7, SUCLG1, ATP5MF, FKBP2, TMEM134, ZCCHC10, ANG, ISCA1, BLOC1S4, GPR160, NBR2, DDX20, GLOD5, MTG1, ECD,
ALDH2, SPIB, COA4, SMIM15, CDPF1, YIPF2, ZNF507, TMEM143, MANSC1, TAPBP, ZNF767P, METAP1, GPR35, ZNF691, WASH3P, AL358852.1, RBX1, FOLR2, OGDH, C1orf52, RPH3AL, RPS28, POMK, FLYWCH2, TMEM98,
ADGRF3, TMEM72, SPRTN, NDUFB11, NDUFA12, SIDT1, NRF1, DHX16, PARP3, TPP1, MAP1LC3A, SPA17, RP11-196G11.1, H2BC7, PEX14, RNF146, MFSD8, ZFPL1, DTNBP1, CTD-2105E13.6, ANO7L1, ATP6AP1, CHCHD5, C8orf82, NAA16,
OTUB1, TENT2, C19orf67, GTF2E1, TMEM183A, ZNF232, PIAS1, NELFE, TCHP, B3GNT6, EIF2B1, SOX30, GRHL2, CARINH, SNAPC2, CH507-9B2.1, PTPDC1, NDUFB6, ARF3, FABP5, MTLN, COX6C, YIPF5, ZNHIT6, NDUFB10,
ASCC1, UMAD1, RANBP3, TBC1D31, STARD5, SGSM3, TTLL4, ABHD8, FKBP1B, TMEM176A, PDCL3, ZNF346, DSCAML1, ZFPM1, UBA5, CARD19, ZNF282, PDLIM1, DHRS4, DPY19L2P3, SLC75A1, CTC-487M23.8, CARD16, RPP25L, BIN3,
TTC33, RDH5, SIRT7, NXPE4, ZNF577, TBC1D10A, ARL6IP6, SLC25A53, GPR34, SNURF, RABGGTA, PEDS1, SPIDR, OLFML3, ZNF687, TSLIG1, TCN2, GTF3C5, MT1E, LINS1, PIGF, RP11-302M6.4, FPGT, YIPF1, EXOSC3,
SFXN5, MAGEH1, HAUS7, OSGIN1, GATB, PPP1R7, MORN2, USP30, ADGRG1, KRT8, METTL14, PSMD10, ITM2C, SUPT3H, WDR83OS, CCNT2, SMAP1, ABHD13, SLC39A11, CCDC7, NMNAT3, UFM1, RP11-977G19.10, RBKS, SNU13
